microRNA set: GO0007567 parturition
Species: Rattus norvegicus
Database: miEAA, miRWalk GO mature

microRNAs (1):
rno-miR-29b-3p
